Organism: Saccharomyces cerevisiae S288C
Source: Alliance of Genome Resources disease annotations
Evidence codes: IEA electronic annotation; IMP mutant phenotype; ISS sequence or structural similarity

Associated genes (4):
- MPH1 (3'-5' DNA helicase): implicated via orthology, IEA based on IFIH1 (Hsa)
- RNH201 (ribonuclease H2 catalytic subunit RNH201): implicated via orthology, IEA based on RNASEH2A (Hsa) | implicated, IMP PMID:30975634; IMP PMID:38868188; ISS based on RNASEH2A (Hsa) PMID:30975634; 1 more
- RNH202 (Rnh202p): implicated, IMP PMID:30975634; ISS based on RNASEH2B (Hsa) PMID:30975634
- RNH203 (Rnh203p): implicated, IMP PMID:26456534; IMP PMID:38868188; ISS based on RNASEH2C (Hsa) PMID:26456534; 1 more

Disease: Aicardi-Goutieres syndrome
A syndrome that is a genetically heterogeneous encephalopathy characterized in its most severe form by cerebral atrophy, leukodystrophy, intracranial calcifications, chronic cerebrospinal fluid lymphocytosis, increased CSF alpha-interferon, and negative serologic investigations for common prenatal infections.
Identifier: DOID:0050629
Synonyms: AGS; Cree encephalitis; encephalopathy with basal ganglia calcification; familial infantile encephalopathy with intracranial calcification and chronic cerebrospinal fluid lymphocytosis; pseudotoxoplasmosis syndrome
Parent terms: is a autosomal genetic disease; is a basal ganglia calcification; is a syndrome; is a autoimmune disease of the nervous system; is a Nervous System Malformations
